positive regulation of post-transcriptional gene silencing by RNA
Rattus norvegicus, Gene Ontology annotations

Any process that activates or increases the frequency, rate or extent of post-transcriptional gene silencing by RNA.

Identifier: GO:1900370
Synonyms: activation of RNAi; positive regulation of PTGS; positive regulation of RNA interference; positive regulation of RNAi; up regulation of RNA interference; up regulation of RNAi
Parent terms: is a positive regulation of post-transcriptional gene silencing; is a regulation of post-transcriptional gene silencing by regulatory ncRNA
Regulates: positively regulates regulatory ncRNA-mediated post-transcriptional gene silencing
Child terms with annotated genes: positive regulation of miRNA-mediated gene silencing (12)
Aspect: biological process
Evidence codes: IMP mutant phenotype

Genes annotated directly (1):
- Ago2 (argonaute RISC catalytic component 2): involved in, IMP PMID:15147961

Further genes annotated to more specific terms (12):
- Bmp4 (bone morphogenetic protein 4)
- Dgcr8 (DGCR8 microprocessor complex subunit)
- Fmr1 (fragile X messenger ribonucleoprotein 1)
- Fxr1 (FMR1 autosomal homolog 1)
- Pum1 (pumilio RNA-binding family member 1)
- Pum2 (pumilio RNA-binding family member 2)
- Ripk1 (receptor interacting serine/threonine kinase 1)
- Tgfb1 (transforming growth factor, beta 1)
- Tial1 (Tia1 cytotoxic granule-associated RNA binding protein-like 1)
- Trim71 (tripartite motif containing 71)
- Trub1 (TruB pseudouridine synthase family member 1)
- Zfp36 (zinc finger protein 36)
